Transcription factor: SP4 (Sp4 transcription factor) (part 2 of 5)
Species: Homo sapiens
Database: UniBind robust binding sites
Method: ChIP-seq peaks with a well-placed motif match, within 1000 bases of a transcription start site; from most of the collection's experiments

Genes with a site, most supported first, continued:
LOC374443, LOC105369728, ENSG00000291107, GABARAPL1, STYK1, SMIM10L1, AC134349.1, ETV6, LRP6, BORCS5, LOH12CR2, DUSP16, CREBL2, CDKN1B, AC008115.1, GPRC5A, MIR614, HEBP1, HTR7P1, AC023790.2, EMP1, ATF7IP, ENSG00000244573, ENSG00000290040, H4C16,
WBP11, C12orf60, PTPRO, EPS8, STRAP, DERA, MGST1, PLEKHA5, AEBP2, ENSG00000256879, PYROXD1, RECQL, GOLT1B, LDHB, ENSG00000285854, KCNJ8, CMAS, C2CD5, ENSG00000250166, ETNK1, ETNK1-DT, DNAI7, ETFRF1, KRAS, AC087239.1,
ENSG00000289928, RASSF8, RASSF8-AS1, ITPR2, INTS13, FGFR1OP2, MED21, STK38L, BMAL2, PPFIBP1, MRPS35, ENSG00000256377, KLHL42, MANSC4, AC009511.2, PTHLH, CCDC91, AC022364.1, FAR2, ERGIC2, TMTC1, IPO8, AC012673.1, CAPRIN2, LINC00941,
AC010198.1, DDX11, DDX11-AS1, ENSG00000291250, DENND5B, ETFBKMT, AMN1, AMN1-AS1, RESF1, ENSG00000255760, BICD1, BICD1-AS1, FGD4, DNM1L, PKP2, ALG10, ALG10B, CPNE8, ENSG00000257718, KIF21A, SLC2A13, LRRK2, LINC01779, CNTN1, GXYLT1,
YAF2, PPHLN1, PRICKLE1, ADAMTS20, PUS7L, IRAK4, TWF1, NELL2, DBX2, ENSG00000257319, PLEKHA8P1, ANO6, ENSG00000273015, ENSG00000289229, ARID2, SCAF11, ENSG00000289046, SLC38A1, SLC38A2, SLC38A4-AS1, SLC38A4, AMIGO2, PCED1B, RPAP3, ENSG00000257433,
RAPGEF3, SLC48A1, HDAC7, VDR, AC121338.2, TMEM106C, ENSG00000279840, COL2A1, SENP1, PFKM, ASB8, CCDC184, ENSG00000269514, ZNF641, AC090115.1, KANSL2, ADCY6, ADCY6-DT, CACNB3, RND1, FKBP11, ARF3, ENSG00000272822, WNT10B, WNT1,
DDN, PRKAG1, KMT2D, RHEBL1, DHH, LMBR1L, TUBA1B, ENSG00000258017, TUBA1A, TUBA1C, ENSG00000258101, ENSG00000291295, TROAP, C1QL4, DNAJC22, SPATS2, KCNH3, AC020612.4, MCRS1, PRPF40B, FMNL3, NCKAP5L, BCDIN3D-AS1, BCDIN3D, FAIM2,
AQP6, ASIC1, SMARCD1, GPD1, CERS5, LIMA1, FAM186A, LARP4, ATF1, TMT1A, ENSG00000289695, SLC11A2, CSRNP2, TFCP2, POU6F1, DAZAP2, SMAGP, SLC4A8, GALNT6, SLC4A8-AS1, SCN8A, FIGNL2-DT, ANKRD33, ACVRL1, ACVR1B,
TAMALIN, NR4A1, NR4A1AS, KRT8, KRT18, EIF4B, TNS2, TNS2-AS1, SPRYD3, IGFBP6, ENSG00000257808, CSAD, ZNF740, RARG, LOC122455340, SLC61A1, ESPL1, MYG1, MYG1-AS1, AAAS, SP1, PRR13, ENSG00000257379, PCBP2, MAP3K12,
TARBP2, AC023509.3, ATF7, ATF7-NPFF, CALCOCO1, LINC03233, HOXC13, HOXC11, HOTAIR, ENSG00000273046, HOXC6, ENSG00000250432, LINC02381, CBX5, HNRNPA1, ENSG00000289154, NFE2, COPZ1, ENSG00000258086, AC079313.2, ENSG00000289854, ZNF385A, ITGA5, PDE1B, PPP1R1A,
OR10AE3P, TMT1B, ITGA7, BLOC1S1, ENSG00000258311, CD63, CD63-AS1, GDF11, ORMDL2, SARNP, DNAJC14, TMEM198B, PYM1, DGKA, CDK2, PMEL, AC025162.1, RAB5B, SUOX, IKZF4, RPS26, AC034102.3, ERBB3, PA2G4, RPL41,
ESYT1, AC034102.6, MYL6B, MYL6, MYL6B-AS1, SMARCC2, AC073896.4, RNF41, SLC39A5, ANKRD52, COQ10A, CS, ENSG00000257303, ENSG00000144785, CNPY2, PAN2, STAT2, TIMELESS, SPRYD4, GLS2, ENSG00000285528, RBMS2, BAZ2A, ATP5F1B, PTGES3,
NACA, TAC3, NEMP1, NAB2, LRP1, NXPH4, R3HDM2, R3HDM2-DT, GLI1, ARHGAP9, MARS1, DDIT3, LOC128125814, MBD6, KIF5A, PIP4K2C, DTX3, ARHGEF25, B4GALNT1, OS9, AGAP2-AS1, AGAP2, TSPAN31, CDK4, MARCHF9,
CYP27B1, METTL1, EEF1AKMT3, ENSG00000257921, CTDSP2, ATP23, SLC16A7, USP15, MIR6125, MON2, MIRLET7IHG, AC048341.2, DPY19L2, RXYLT1, SRGAP1, KICS2, ENSG00000243024, XPOT, TBK1, AC135279.4, RASSF3, TBC1D30, GNS, ENSG00000288591, LEMD3,
LOC124902953, AC026124.2, MSRB3, LINC02454, HMGA2, LLPH, LLPH-DT, TMBIM4, ENSG00000228144, HELB, CAND1, SAXO6, RAP1B, ENSG00000289173, NUP107, LOC100507250, SLC35E3, MDM2, CPM, CPSF6, YEATS4, FRS2, CCT2, MIR3913-1, MIR3913-2,
RAB3IP, RAB3IP-DT, KCNMB4, ZFC3H1, THAP2, FAABTP, RAB21, TBC1D15, ATXN7L3B, AC025257.1, GLIPR1L1, AC121761.2, GLIPR1L2, PHLDA1, ENSG00000257839, NAP1L1, BBS10, OSBPL8, ENSG00000257526, ZDHHC17, CSRP2, AC124784.1, E2F7, SYT1, PAWR,
ENSG00000258048, PPP1R12A, PPP1R12A-AS1, ACSS3, METTL25, CCDC59, TMTC2, AC091214.1, SLC6A15, ALX1, RLIG1, TMTC3, CEP290, KITLG, LOC105369885, AC010201.3, ENSG00000139323, POC1B-GALNT4, ATP2B1, ATP2B1-AS1, BTG1, ENSG00000245904, EEA1, NUDT4, ENSG00000257252,
UBE2N, SOCS2, SOCS2-AS1, PLXNC1, CEP83, CEP83-DT, TMCC3, NDUFA12, NR2C1, VEZT, FGD6, NTN4, AMDHD1, CCDC38, LTA4H, ELK3, CDK17, NEDD1, LINC02453, TMPO, TMPO-AS1, SLC25A3, APAF1, IKBIP, ANKS1B,
AC078916.1, BLTP3B, BLTP3B-DT, ACTR6, ENSG00000257489, GOLGA2P5, SCYL2, DEPDC4, GAS2L3, ANO4, UTP20, ARL1, CHPT1, GNPTAB, DRAM1, WASHC3, C12orf42, NT5DC3, ENSG00000257327, HSP90B1, TTC41P, MIR3652, TDG, UQCC6, ENSG00000288744,
HCFC2, GLT8D2, NFYB, TXNRD1, CHST11, SLC41A2, NOPCHAP1, ALDH1L2, WASHC4, APPL2, AC078874.1, C12orf75, NUAK1, CKAP4, TCP11L2, POLR3B, RIC8B, ENSG00000257545, TMEM263, TMEM263-DT, MTERF2, CRY1, AC078929.1, ABTB3, PWP1,
PRDM4, ENSG00000258072, ENSG00000257129, FICD, LINC01498, ISCU, CORO1C, SVOP, ENSG00000279630, USP30, UNG, AC007637.1, FOXN4, KCTD10, UBE3B, MVK, MMAB, FAM222A, TRPV4, MIR4497, GLTP, AC007834.1, TCHP, GIT2, C12orf76,
IFT81, ATP2A2, ENSG00000289311, ARPC3, GPN3, FAM216A, VPS29, RAD9B, ENSG00000278993, PPTC7, TCTN1, PPP1CC, CUX2, PHETA1, LINC02356, SH2B3, ATXN2, ATXN2-AS, ALDH2, ERP29, TMEM116, TRAFD1, HECTD4, PTPN11, DTX1,
RASAL1, CFAP73, DRC10, TPCN1, SLC8B1, PLBD2, SDSL, RBM19, ENSG00000257476, TBX3, MED13L, LINC00173, SPRING1, RNFT2, ENSG00000290033, FBXW8, TESC, ENSG00000258285, FBXO21, KSR2, RFC5, WSB2, VSIG10, PEBP1, TAOK3,
SUDS3, LOC124903031, LOC105370024, HSPB8, PRKAB1, PRKAB1-AS1, CIT, BICDL1, RAB35, RAB35-AS1, AC004263.1, PXN, SIRT4, AC003982.1, COX6A1, ENSG00000111780, DYNLL1, NRAV, RNF10, LOC128071547, POP5, CABP1, CABP1-DT, MLEC, ACADS,
SPPL3, ENSG00000279001, P2RX4, CAMKK2, ANAPC5, RNF34, KDM2B, ORAI1, ENSG00000286586, TMEM120B, RHOF, AC084018.2, PSMD9, ENSG00000256950, AC069503.4, LINC02985, MLXIP, B3GNT4, DIABLO, VPS33A, ENSG00000256861, CLIP1, ENSG00000289831, ZCCHC8, AC127002.2,
RSRC2, KNTC1, DENR, CCDC62, HIP1R, ENSG00000280138, VPS37B, ABCB9, OGFOD2, ENSG00000256028, ARL6IP4, PITPNM2, MPHOSPH9, MTRFR, CDK2AP1, SBNO1, SBNO1-AS1, MIR8072, KMT5A, SNRNP35, RILPL1, TMED2, ENSG00000247373, DDX55, TCTN2,
ATP6V0A2, CCDC92, ZNF664, AC068790.6, ENSG00000274874, ENSG00000178882, NCOR2, SCARB1, DHX37, BRI3BP, AACS, TMEM132B, LINC00939, LINC02826, SLC15A4, RIMBP2, STX2, RAN, ADGRD1, SFSWAP, ULK1, ENSG00000279283, PUS1, ENSG00000255992, EP400,
EP400P1, AC138466.1, LINC02361, ENSG00000256943, FBRSL1, AC131212.1, P2RX2, PXMP2, POLE, ENSG00000256632, PGAM5, ANKLE2, GOLGA3, CHFR, ENSG00000236617, ZNF605, LOC124903064, ZNF140, ENSG00000238132, MPHOSPH8, ZMYM5, AL355001.2, ZMYM2, GJA3, GJB2,
IFT88, LOC105370103, IL17D, AL161772.1, EEF1AKMT1, LATS2, SAP18, LOC124900339, SKA3, MRPL57, MIPEPP3, LOC101928764, ZDHHC20, MICU2, ENSG00000234685, ENSG00000262619, LOC124903134, SACS, TNFRSF19, MIPEP, PCOTH, SPATA13, ENSG00000273167, ATP12A, CPAP,
NUP58, AL590787.1, ATP8A2, RNF6, AL138966.2, WASF3, USP12, ENSG00000230641, RPL21, ENSG00000234772, ENSG00000275294, RASL11A, MTIF3, ENSG00000289827, LNX2, ENSG00000186184, CDX2, FLT3, PAN3, FLT1, ENSG00000279393, POMP, ENSG00000289569, UBL3, KATNAL1,
ENSG00000289302, ENSG00000225039, UBE2L5, USPL1, HMGB1, HSPH1, FRY, AL138708.1, ENSG00000237637, BRCA2, ZAR1L, N4BP2L1, PDS5B, STARD13, AL627232.1, NBEA, DCLK1, CCDC169, CCDC169-SOHLH2, SERTM1, SMAD9, ALG5, EXOSC8, SUPT20H, TRPC4,
ENSG00000287477, FREM2, PROSER1, NHLRC3, LHFPL6, COG6, MRPS31, SLC25A15, SUGT1P3, ELF1, WBP4, MTRF1, RGCC, DGKH, AKAP11, ENOX1, AL162713.1, AL162713.2, CCDC122, LACC1, ENSG00000226519, SMIM2-AS1, SERP2, TSC22D1, ENSG00000225727,
NUFIP1, GPALPP1, TPT1, ENSG00000170919, SLC25A30, ENSG00000251015, COG3, ERICH6B, ZC3H13, CPB2-AS1, LCP1, LRRC63, RUBCNL, LRCH1, ESD, SUCLA2, SUCLA2-AS1, NUDT15, MED4, ITM2B, RB1, RB1-DT, RCBTB2, AL157813.1, ENSG00000289900,
FNDC3A, AL161421.1, CDADC1, ENSG00000288743, PHF11, RCBTB1, EBPL, KPNA3, AL136301.1, SPRYD7, TRIM13, MIR3613, ENSG00000176124, DLEU2, ENSG00000275559, ENSG00000276089, AL158195.1, RNASEH2B, ENSG00000233672, FAM124A, INTS6-AS1, WDFY2, DHRS12, ENSG00000231856, ATP7B,
ALG11, NEK5, LOC101929657, MRPS31P5, THSD1, CKAP2, CKAP2-DT, ENSG00000250299, ENSG00000273784, ENSG00000288765, DIAPH3, TDRD3, PCDH9, DACH1, BORA, MZT1, DIS3, PIBF1, KLF5, TBC1D4, COMMD6, UCHL3, ENSG00000261553, LMO7, LMO7-AS1,
KCTD12, AC000403.1, FBXL3, MYCBP2-AS1, MYCBP2, LOC127898562, SLAIN1, MIR3665, EDNRB, OBI1-AS1, OBI1, NDFIP2, NDFIP2-AS1, SPRY2, MIR17HG, GPC5, GPC6, AL354811.1, ENSG00000289878, TGDS, GPR180, SOX21, SOX21-AS1, ENSG00000289887, ABCC4,
DZIP1, DNAJC3, DNAJC3-DT, RAP2A, AL442067.3, IPO5, FARP1, STK24, ENSG00000224418, SLC15A1, DOCK9, ENSG00000260992, UBAC2, UBAC2-AS1, TM9SF2, ENSG00000280734, ENSG00000203441, CLYBL, ZIC5, AL355338.1, PCCA, ENSG00000274605, GGACT, TMTC4, ENSG00000289594,
TPP2, TEX30, BIVM, POGLUT2, BIVM-ERCC5, ERCC5, EFNB2, ARGLU1, ENSG00000272274, NALF1, LIG4, IRS2, COL4A2, COL4A1, RAB20, CARS2, ING1, ANKRD10, AL442128.2, ARHGEF7, AL353704.1, TUBGCP3, AL139384.2, ATP11A, ENSG00000274922,
MCF2L, ENSG00000235280, ENSG00000289354, F10, F10-AS2, GRTP1, ADPRHL1, DCUN1D2, SLC9D1, TFDP1, TMEM255B, GAS6, GAS6-DT, RASA3, CDC16, UPF3A, CHAMP1, CCNB1IP1, PARP2, AL355075.4, RPPH1, TEP1, PIP4P1, PNP, ANG,
RNASE4, ENSG00000259171, SLC39A2, LOC101929718, NDRG2, AL161668.4, ZNF219, TMEM253, HNRNPC, SUPT16H, LOC107984643, CHD8, TOX4, RAB2B, METTL3, SALL2, DAD1, ABHD4, AC243965.2, OXA1L, OXA1L-DT, MRPL52, LRP10, RBM23, ENSG00000237054,
PRMT5, PRMT5-DT, HAUS4, MIR4707, AJUBA, ENSG00000258457, ENSG00000259132, ENSG00000280129, C14orf93, PSMB5, CDH24, LOC105370705, ACIN1, C14orf119, SLC7A8, RNF212B, HOMEZ, BCL2L2, PPP1R3E, BCL2L2-PABPN1, PABPN1, CMTM5, NGDN, ZFHX2, AP1G2,
JPH4, DHRS4, DHRS4-AS1, DHRS4L2, DHRS4L1, CARMIL3, NRL, PCK2, DCAF11, PSME1, EMC9, RNF31, PSME2, ENSG00000259529, IRF9, IPO4, AL136295.17, TM9SF1, ENSG00000288820, CHMP4A, ENSG00000254692, MDP1, ENSG00000260669, GMPR2, NEDD8,
NEDD8-MDP1, TINF2, ENSG00000289979, TGM1, RABGGTA, AL096870.6, AL096870.8, DHRS1, NOP9, NFATC4, NYNRIN, KHNYN, CBLN3, SDR39U1, ENSG00000258744, NOVA1, NOVA1-DT, FOXG1, ENSG00000257126, LINC01551, PRKD1, ENSG00000287142, G2E3, SCFD1, AP4S1,
STRN3, HEATR5A, HEATR5A-DT, DTD2, ENSG00000203546, ARHGAP5, ENSG00000258655, NPAS3, EGLN3, SPTSSA, EAPP, SNX6, RPL23AP8, CFL2, BAZ1A, BAZ1A-AS1, SRP54, ENSG00000258704, ENSG00000151327, PPP2R3C, PRORP, ENSG00000258790, PSMA6, NFKBIA, INSM2,
RALGAPA1, BRMS1L, AL162311.3, MBIP, AL132857.1, NKX2-1, ENSG00000253563, NKX2-8, PAX9, MIPOL1, TTC6, SEC23A, SEC23A-AS1, PNN, PNN-AS1, FBXO33, LOC105370460, DORIP1, ENSG00000258633, KLHL28, TOGARAM1, PRPF39, PRPF39-DT, FKBP3, RPL36AL,
MGAT2, DNAAF2, POLE2, KLHDC2, RN7SL2, AL627171.1, ENSG00000282885, ARF6, VCPKMT, SOS2, L2HGDH, DMAC2L, CDKL1, AL359397.1, ATL1, PYGL, TRIM9, TMX1, FRMD6, ENSG00000258537, RTRAF, NID2, PTGER2, ENSG00000289424, TXNDC16,
GPR137C, ERO1A, PSMC6, STYX, GNPNAT1, GNPNAT1-DT, FERMT2, AL352979.4, DDHD1, DDHD1-DT, AL365295.1, BMP4, CDKN3, CGRRF1, GCH1, SOCS4, WDHD1, MAPK1IP1L, LGALS3, DLGAP5, FBXO34, FBXO34-AS1, ATG14, KTN1, KTN1-AS1,
PELI2, AL138995.1, AP5M1, EXOC5, NAA30, ARMH4, ACTR10, ARID4A, TIMM9, KIAA0586, DAAM1, JKAMP, L3HYPDH, CCDC175, RTN1, LRRC9, AL133299.1, PCNX4, PCNX4-DT, PPM1A, C14orf39, SIX1, SIX4, MNAT1, TRMT5,
SLC38A6, PRKCH, SNAPC1, KCNH5, PPP2R5E, ENSG00000261242, SYNE2, MTHFD1, ENSG00000234911, AKAP5, ZBTB25, ZBTB1, HSPA2, HSPA2-AS1, PLEKHG3, ENSG00000289290, SPTB, ENSG00000288779, CHURC1-FNTB, CHURC1, RAB15, MAX, FUT8, ENSG00000276116, GPHN,
PALS1, ATP6V1D, EIF2S1, TMEM229B, PLEKHH1, PIGH, ARG2, VTI1B, RDH11, ZFYVE26, ZFP36L1, ENSG00000289626, ACTN1, ACTN1-DT, DCAF5, EXD2, PLEKHD1, AL157996.2, SRSF5, SMOC1, ENSG00000259033, MED6, TTC9, TTC9-DT, ENSG00000259115,
MAP3K9, MAP3K9-DT, ENSG00000275630, PCNX1, AC004825.2, SIPA1L1, DCAF4, ZFYVE1, PSEN1, PAPLN, ENSG00000133961, RIOX1, ACOT6, DNAL1, PNMA1, MIR4505, MIDEAS, PTGR2, ENSG00000258653, ZNF410, COQ6, FAM161B, BBOF1, ENTPD5, ALDH6A1,
LIN52, NPC2, ISCA2, LTBP2, YLPM1, DLST, RPS6KL1, PGF, EIF2B2, ACYP1, ZC2HC1C, TMED10, AL691403.2, AF111167.1, ENSG00000289340, JDP2, ENSG00000259319, ENSG00000289918, TTLL5, ERG28, TGFB3, GPATCH2L, AC016526.4, ESRRB, AF111169.1,
ANGEL1, AF111169.2, IRF2BPL, AC007686.3, CIPC, ENSG00000259164, ZDHHC22, TMEM63C, POMT2, GSTZ1, AHSA1, VIPAS39, ISM2, SPTLC2, NRXN3, CEP128, GTF2A1, GTF2A1-AS1, STON2, SEL1L, KCNK10, SPATA7, PTPN21, ZC3H14, TTC8,
FOXN3, FOXN3-AS1, FOXN3-AS2, TDP1, EFCAB11, ENSG00000259053, NRDE2, ENSG00000275198, CALM1, ENSG00000287663, LINC02321, RPS6KA5, DGLUCY, GPR68, CCDC88C, CCDC88C-DT, PPP4R3A, TC2N, FBLN5, TRIP11, ATXN3, CPSF2, NDUFB1, SLC24A4, LGMN,
GOLGA5, CHGA, ITPK1, LYSET, MOAP1, ENSG00000259066, UBR7, GON7, BTBD7, UNC79, PRIMA1, ENSG00000279593, AL132642.1, OTUB2, DDX24, IFI27L1, IFI27L2, PPP4R4, GSC, ENSG00000285205, DICER1, DICER1-AS1, CLMN, LINC02292, SYNE3,
SYNE3-AS1, GLRX5, SNHG10, TUNAR, C14orf132, BDKRB2, ENSG00000258691, ATG2B, GSKIP, AK7, PAPOLA, ENSG00000260806, VRK1, CCNK, SETD3, CCDC85C, AL160313.1, CYP46A1, EVL, DEGS2, YY1, ENSG00000258982, SLC25A29, WARS1, WDR25,
BEGAIN, AL163974.1, ENSG00000276919, DIO3, DIO3OS, MIR1247, ENSG00000289049, PPP2R5C, ENSG00000259088, AL118558.3, ENSG00000289482, DYNC1H1, HSP90AA1, WDR20, MOK, ZNF839, CINP, TECPR2, MIR4309, RCOR1, AL132801.1, CDC42BPB, EXOC3L4, TNFAIP2, ENSG00000259717,
ENSG00000289917, EIF5, ENSG00000291313, BAG5, COA8, ENSG00000256500, KLC1, AL049840.5, ZFYVE21, XRCC3, PPP1R13B, PPP1R13B-DT, ATP5MJ, KIF26A, ENSG00000258748, LINC02691, MIR4710, INF2, ADSS1, SIVA1, AL583722.2, AKT1, ZBTB42, CEP170B, PLD4,
AHNAK2, CLBA1, CDCA4, GPR132, LOC124903398, JAG2, NUDT14, ENSG00000257622, BTBD6, BRF1, PACS2, TEX22, CRIP2, TEDC1, TMEM121, IGHV4-30-2, IGHV4-80, ENSG00000259425, ENSG00000291163, NIPA2, CYFIP1, TUBGCP5, GOLGA6L2, MKRN3, UBE3A,
MIR4715, GABRG3, OCA2, LCIIAR, TJP1, AC022613.2, ULK4P3, LINC02249, WHAMMP4, ENSG00000289083, ENSG00000289397, FAN1, MTMR10, ENSG00000259720, LINC02352, KLF13, OTUD7A, CHRNA7, FMN1, LOC105370759, KATNBL1, EMC4, SLC12A6, LPCAT4, GOLGA8B,
AQR, DPH6, DPH6-DT, CDIN1, MEIS2, AC078909.1, ENSG00000288808, SPRED1, FSIP1, LOC105370941, GPR176, GPR176-DT, EIF2AK4, SRP14, SRP14-DT, BMF, BUB1B, ENSG00000137843, ANKRD63, INAFM2, DISP2, ENSG00000289148, KNSTRN, BAHD1, AC013356.2,
CCDC32, RAD51, RAD51-AS1, RMDN3, GCHFR, C15orf62, DNAJC17, ZFYVE19, RHOV, ENSG00000274798, VPS18, DLL4, CHAC1, INO80, EXD1, CHP1, OIP5-AS1, OIP5, NUSAP1, RTF1, ITPKA, LTK, RPAP1, TYRO3, ENSG00000259838,
LOC105370791, MGA, MAPKBP1, JMJD7-PLA2G4B, JMJD7, AC020659.2, EHD4, PLA2G4E-AS1, VPS39, ENSG00000261002, TMEM87A, GANC, STARD9, ENSG00000260282, CDAN1, TTBK2, CCNDBP1, AC068724.1, LOC124903478, TP53BP1, MAP1A, PDIA3, CATSPER2P1, ELL3, SERF2,
SERINC4, HYPK, WDR76, FRMD5, GOLM2, ENSG00000289277, CTDSPL2, ENSG00000259595, EIF3J, EIF3J-DT, SORD, AC051619.6, SHF, AC051619.8, SLC28A2-AS1, AC051619.11, COXFA4L3, SLC30A4, SQOR, SEMA6D, SLC12A1, MYEF2, CTXN2, DUT, DUT-AS1,
FBN1, FBN1-DT, CEP152, ENSG00000259700, SHC4, EID1, SECISBP2L, GALK2, COPS2, ENSG00000259467, DTWD1, FAM227B, SLC27A2, GABPB1, ENSG00000244879, GABPB1-IT1, USP8, TRPM7, LOC128092252, SPPL2A, AP4E1, ENSG00000273674, TIPE3, GLDN, SCG3,
LYSMD2, TMOD2, AC026770.1, MAPK6, LEO1, MAPK6-DT, GNB5, ENSG00000259577, MYO5C, ARPP19, ATOSA, ENSG00000287500, RAB27A, AC018926.2, PIGB, PIGBOS1, PYGO1, ENSG00000285805, PRTG, NEDD4, RFX7, ZNF280D, LINC03065, TCF12, ENSG00000285253,
TCF12-DT, CGNL1, POLR2M, ALDH1A2, ENSG00000259285, ADAM10, ENSG00000286897, MINDY2, MINDY2-DT, SLTM, RNF111, CCNB2, MYO1E, GTF2A2, BNIP2, ENSG00000259238, FOXB1, ENSG00000289162, ANXA2, ICE2, RORA-AS1, RORA, AC009560.1, VPS13C, ENSG00000259251,
TLN2, TPM1, ENSG00000259498, LACTB, RAB8B, APH1B, CA12, USP3, HERC1, SNX1, SNX22, CSNK1G1, PCLAF, ENSG00000259316, TRIP4, ZNF609, OAZ2, RBPMS2, PIF1, PLEKHO2, ENSG00000249240, ANKDD1A, SPG21, MTFMT, PDCD7,
CLPX, PARP16, IGDCC3, HACD3, SLC24A1, INTS14, DENND4A, RAB11A, DIS3L, DIS3L-AS1, TIPIN, MAP2K1, SNAPC5, MIR4512, ZWILCH, RPL4, SMAD3, ENSG00000259347, AAGAB, IQCH, C15orf61, IQCH-AS1, MAP2K5, MAP2K5-DT, SKOR1,
PIAS1, CLN6, ENSG00000260007, FEM1B, ENSG00000260657, ITGA11, EWSAT1, GLCE, PAQR5, PAQR5-DT, KIF23, KIF23-AS1, RPLP1, ENSG00000245750, ENSG00000259215, UACA, LRRC49, LARP6, THAP10, THSD4, CT62, MYO9A, SENP8, PKM, PARP6,
CELF6, ENSG00000273025, ARIH1, ENSG00000261423, LOC646665, LOC100420930, BBS4, HIGD2B, ADPGK, ADPGK-AS1, NEO1, HCN4, NPTN, CD276, LOXL1-AS1, STOML1, PML, ISLR2, ISLR2-AS1, STRA6, AC090826.2, SEMA7A, UBL7, UBL7-DT, ARID3B,
AC100835.1, EDC3, CYP1A1, MIR4513, CPLX3, ULK3, SCAMP2, MPI, COX5A, RPP25, PPCDC, ENSG00000260483, GOLGA6D, COMMD4, NEIL1, ENSG00000275645, MIR631, MAN2C1, ENSG00000260274, SIN3A, PTPN9, SNUPN, IMP3, AC105020.6, SNX33,
CIMAP1C, ENSG00000246877, LOC101929408, ENSG00000187812, ENSG00000291009, UBE2Q2, FBXO22, ISL2, SCAPER, RCN2, TSPAN3, HMG20A, PEAK1, LINGO1, ENSG00000260776, ENSG00000290665, ENSG00000290666, TBC1D2B, SH2D7, CIB2, IDH3A, SKIC8, AC090607.5, IREB2, PSMA4,
CHRNA5, CHRNA3, CHRNB4, ENSG00000261303, LOC646938, ADAMTS7, MORF4L1, CTSH, TMED3, MTHFS, AC015871.7, ST20-MTHFS, ENSG00000288604, ZFAND6, FAH, ARNT2, ARNT2-DT, ABHD17C, CEMIP, MESD, TLNRD1, ENSG00000277782, CFAP161, STARD5, LOC105370921,
EFL1, SAXO2, UBE2Q2P6, ENSG00000290946, RPS17, ENSG00000278013, ENSG00000284803, CPEB1, ENSG00000260836, CPEB1-AS1, AP3B2, SNHG21, AC105339.6, WHAMM, HOMER2, BTBD1, MIR4515, TM6SF1, AC024270.5, HDGFL3, SH3GL3, ADAMTSL3, UBE2Q2P11, ENSG00000259774, UBE2Q2P12,
LOC102724135, UBE2Q2P1, LINC00933, ENSG00000291028, ZSCAN2, WDR73, NMB, SEC11A, PDE8A, LOC727751, AKAP13, MIR7706, KLHL25, NTRK3, DET1, ENSG00000173867, AEN, ISG20, ACAN, HAPLN3, MFGE8, ABHD2, AC013565.3, POLG, POLG-DT,
MIR9-3HG, AC133637.2, LOC105371031, TICRR, KIF7, WDR93, PEX11A, ARPIN, ARPIN-AP3S2, ZNF710, IDH2, ENSG00000259685, RN7SL346P, SEMA4B, GDPGP1, CIB1, ENSG00000284626, TTLL13, ENSG00000261147, NGRN, ENSG00000275674, ENSG00000214433, ZNF774, IQGAP1, CRTC3,
LINC01585, BLM, CRTC3-AS1, FURIN, MAN2A2, HDDC3, UNC45A, RCCD1, ENSG00000258384, PRC1, VPS33B, VPS33B-DT, AC068831.6, ENSG00000284946, SLCO3A1, ENSG00000272888, ENSG00000288872, CHD2, MIR3175, RGMA, ENSG00000288991, MCTP2, NR2F2, MIR1469, FAM169BP,
ENSG00000259424, LUNAR1, SYNM, ENSG00000259475, TTC23, LRRC28, ENSG00000259341, MEF2A, LYSMD4, RN7SL484P, ENSG00000259655, ADAMTS17, LINS1, ASB7, ALDH1A3, CHSY1, SELENOS, PCSK6, TM2D3, ENSG00000289028, TARS3, ENSG00000259236, POLR3K, SNRNP25, RHBDF1,
MPG, NPRL3, HBA1, ENSG00000290010, HBQ1, LUC7L, FAM234A, ARHGDIG, AXIN1, MRPL28, PGAP6, RPL23AP5, NME4, DECR2, RAB11FIP3, CAPN15, ENSG00000277142, MIR5587, PRR35, PIGQ, ENSG00000282907, RAB40C, METTL26, MCRIP2, WDR90,
ENSG00000228201, RHOT2, RHBDL1, STUB1, STUB1-DT, ENSG00000279441, WDR24, Z92544.2, FBXL16, METRN, ANTKMT, HAGHL, ENSG00000279136, MIR662, RPUSD1, CHTF18, GNG13, LMF1, SOX8, CEROX1, SSTR5, SSTR5-AS1, CACNA1H, AC120498.6, TPSP2,
UBE2I, AC120498.9, BAIAP3, TSR3, GNPTG, UNKL, UNKL-AS1, UQCC4, CLCN7, TELO2, JPT2, MAPK8IP3, NME3, HAGH, FAHD1, MEIOB, MSRB1, RPS2, ENSG00000255198, ENSG00000255513, SNORA78, TBL3, ENSG00000277602, NOXO1, GFER,
SYNGR3, AC005606.2, NTHL1, TSC2, PKD1, MIR3180-5, TRAF7, SNORD60, SNHG19, ENSG00000281010, CASKIN1, PGP, E4F1, DNASE1L2, AC009065.1, ECI1, RNPS1, ENSG00000260778, ABCA3, ABCA17P, CCNF, TEDC2, ENSG00000260874, ATP6V0C, ENSG00000259784,
CEMP1, MIR3178, PDPK1, ENSG00000215154, LOC652276, ENSG00000260565, KCTD5, ENSG00000279901, PRSS27, ELOB, AC092117.1, LOC101929566, FLYWCH2, ENSG00000289222, FLYWCH1, KREMEN2, PAQR4, GREP1, ENSG00000289281, AC004233.1, MMP25, LOC124900372, IL32, RNU1-22P, AC108134.3,
ZSCAN10, LOC124903629, ZNF205, ZNF213, ZNF213-AS1, ZNF200, LINC00921, ENSG00000290183, ZNF263, ZNF174, ZSCAN32, NAA60, ZNF597, ENSG00000263212, IFT38, SLX4, TRAP1, CREBBP, LOC105371062, LINC01569, ENSG00000288935, GLIS2, PAM16, VASN, CORO7-PAM16,
CORO7, DNAJA3, AC012676.3, HMOX2, NMRAL1, CDIP1, MGRN1, NUDT16L1, DNAAF8, ANKS3, ZNF500, ROGDI, PPL, SEC14L5, EEF2KMT, AC026458.2, ENSG00000260338, METTL22, ABAT, ENSG00000140650, TMEM186, CARHSP1, CARHSP1-DT, USP7, HAPSTR1,
ATF7IP2, EMP2, NUBP1, ENSG00000289073, DEXI, CLEC16A, SOCS1, PRM3, LOC124900380, RMI2, LOC105371083, LITAF, SNN, TXNDC11, RSL1D1, ENSG00000263307, GSPT1, SNX29, NPIPB2, ENSG00000260488, CPPED1, MRTFB, MIR193BHG, PARN, BFAR,
PKD1P3, AC138932.2, MIR3180-1, PDXDC1, NTAN1, RRN3, ENSG00000260735, PKD1P6, AC126763.1, MIR3180-4, NDE1, MARF1, MIR484, MYH11, CEP20, XYLT1, RPS15A, ARL6IP1, ENSG00000260342, SMG1, ENSG00000260352, COQ7, COQ7-DT, SYT17, AC130456.1,
TMC5-AS1, GDE1, VPS35L, KNOP1, IQCK, THUMPD1, ACSM3, REXO5, ERI2, LYRM1, DCUN1D3, LDAF1, DNAH3, CRYM, ABCA15P, SMG1P3, ENSG00000291073, AC005632.6, ENSG00000258186, METTL9, MOSMO, AC092119.3, SDR42E2, EEF2K, CDR2,
CDR2-DT, SMG1P1, RRN3P3, ENSG00000291060, HS3ST2, LOC107984851, SCNN1B, GGA2, UBFD1, EARS2, CHP2, PRKCB, RBBP6, TNRC6A, ARHGAP17, ENSG00000260714, ENSG00000262587, LCMT1P1, LINC02175, LCMT1, LCMT1-AS1, ZKSCAN2, ZKSCAN2-DT, KDM8, IL4R,
AC106739.1, IL21R, KATNIP, GTF3C1, XPO6, SBK1, LOC124903670, CLN3, ENSG00000261832, SGF29, AC020765.2, SULT1A2, SULT1A1, ATXN2L, AC145285.3, AC133550.2, TUFM, SH2B1, AC133550.3, ATP2A1, ATP2A1-AS1, RABEP2, NFATC2IP, ENSG00000260908, LOC101928215,
ENSG00000198106, ENSG00000289029, ENSG00000205534, SLC7A5P1, ENSG00000288632, QPRT, KIF22, MAZ, AC009133.4, AC009133.2, ENSG00000280607, PAGR1, ENSG00000281348, CDIPT, CDIPTOSP, AC120114.2, SEZ6L2, ASPHD1, KCTD13, ENSG00000247735, TMEM219, TAOK2, HIRIP3, INO80E, TLCD3B,
LOC112694756, ALDOA, AC093512.1, YPEL3, YPEL3-DT, MAPK3, CORO1A, ENSG00000261416, SMG1P5, CD2BP2, ENSG00000260219, TBC1D10B, ZNF48, ZNF771, DCTPP1, ZNF768, ENSG00000278922, ZNF747, ZNF747-DT, ENSG00000261459, ZNF688, AC002310.2, ZNF689, ENSG00000289491, ENSG00000288983,
PRR14, FBRS, SRCAP, SRCAP-AS1, ENSG00000260899, TMEM265, PHKG2, RNF40, CFAP119, MIR762HG, MIR4519, BCL7C, MIR762, CTF1, FBXL19, FBXL19-AS1, ORAI3, ENSG00000261487, SETD1A, AC135048.3, HSD3B7, STX4, ZNF668, ZNF646, ENSG00000280160,
VKORC1, ENSG00000255439, BCKDK, KAT8, AC135050.5, PRSS8, FUS, ITGAM, ITGAX, ZNF843, ARMC5, AC026471.1, AC026471.3, RUSF1, RUSF1-DT, AC074050.2, CLUHP3, KRABD5, ZNF267, VPS35, ORC6, ENSG00000260782, HDIP1, GPT2, DNAJA2,
DNAJA2-DT, PHKB, ITFG1, LONP2, SIAH1, N4BP1, ENSG00000289119, CBLN1, SYNAGE, ZNF423, CNEP1R1, HEATR3, ENSG00000259843, TENT4B, ADCY7, NKD1, CYLD, CYLD-AS1, MIR3181, SALL1, LOC105371256, TOX3, CHD9NB, CHD9, RBL2,
AKTIP, IRX3, ENSG00000245694, IRX6, MMP2, LPCAT2, GNAO1, GNAO1-DT, AMFR, OGFOD1, NUDT21, BBS2, MT2A, MT1F, MT1X, ENSG00000259827, NUP93, NUP93-DT, HERPUD1, NLRC5, CPNE2, ENSG00000260148, RSPRY1, PSME3IP1, ARL2BP,
PLLP, DOK4, CCDC102A, ADGRG1, AC018552.3, KATNB1, KIFC3, LOC388282, USB1, ZNF319, MMP15, CFAP20, ENSG00000260927, CSNK2A2, CFAP263, NDRG4, SETD6, ENSG00000289004, CNOT1, BEAN1, BEAN1-AS1, ENSG00000260851, TK2, AC010542.4, CKLF,
CKLF-CMTM1, CMTM3, CMTM4, DYNC1LI2, DYNC1LI2-DT, PDP2, CIAO2B, CES2, CES3, CBFB, PHAF1, B3GNT9, NOL3, MATCAP1, ELMO3, ENSG00000280163, FBXL9P, TMEM208, FHOD1, PLEKHG4, LRRC36, KCTD19, TPPP3, HSD11B2, AC009061.1,
ATP6V0D1, ATP6V0D1-DT, RIPOR1, AC027682.6, AC027682.2, AC027682.3, CTCF, LOC100505942, CARMIL2, ACD, PARD6A, ENKD1, C16orf86, GFOD2, TSNAXIP1, RANBP10, CENPT, THAP11, NUTF2, EDC4, NRN1L, PSKH1, ENSG00000261884, SLC12A4, DPEP2,
NFATC3, ESRP2, AC020978.4, PLA2G15, SLC7A6OS, PRMT7, SMPD3, AC099521.3, ZFP90, CDH3, CDH3-AS1, CDH1, TANGO6, HAS3, UTP4, CHTF8, DERPC, SNTB2, VPS4A, PDF, TERF2, CYB5B, NFAT5, MIR1538, NQO1,
NQO1-DT, PDXDC2P-NPIPB14P, PDXDC2P, ENSG00000290709, PDPR, AARS1, DDX19B, ST3GAL2, ENSG00000279569, MTSS2, ENSG00000279123, VAC14, CMTR2, LOC102723786, ZNF19, CHST4, MARVELD3, AC009097.2, PHLPP2, AC009097.4, AP1G1, ATXN1L, ZNF821, IST1, DHODH,
DHX38, TXNL4B, ZFHX3-AS1, LINC01572, ZFHX3, PSMD7, PSMD7-DT, AC009053.2, PDPR2P, GLG1, RFWD3, TMPOP2, FA2H, WDR59, ZNRF1, AC099508.1, ZFP1, BCAR1, TMEM170A, ENSG00000261717, ENSG00000291051, TMEM231, AC025287.2, GABARAPL2, ADAT1,
KARS1, ENSG00000166848, MON1B, ADAMTS18, AC025284.1, NUDT7, VAT1L, WWOX, MAF, LINC01229, MAFTRR, CDYL2, CMC2, CENPN, ENSG00000286221, C16orf46, ENSG00000245059, GCSH, ENSG00000260643, ENSG00000284512, PKD1L2, GAN, ENSG00000289067, ENSG00000197943, MPHOSPH6,
ENSG00000261029, HSBP1, CDH13-AS2, ENSG00000288849, OSGIN1, NECAB2, MBTPS1, ENSG00000260018, TAF1C, MEAK7, COTL1, KLHL36, USP10, CRISPLD2, ZDHHC7, KIAA0513, ENSG00000289551, CIBAR2, GSE1, GINS2, CLMB, COX4I1, EMC8, IRF8, FOXF1,
FENDRR, MTHFSD, FLJ30679, ENSG00000260944, ENSG00000289423, FBXO31, MAP1LC3B, ZCCHC14, ZCCHC14-DT, JPH3, LOC124903750, KLHDC4, AC126696.1, SLC7A5-AS1, SLC7A5, ZNF469, ZFPM1, ZC3H18, ENSG00000289151, CYBA, MVD, SNAI3-AS1, SNAI3, RNF166, CTU2,
ENSG00000224888, PIEZO1, APRT, GALNS, TRAPPC2L, LOC101927793, CBFA2T3, CDH15, SLC22A31, ANKRD11-AS2, RNU6-430P, ANKRD11, ENSG00000197912, DPEP1, CHMP1A, SPATA33, CDK10, LINC02166, SPATA2L, VPS9D1-AS1, VPS9D1, ZNF276, SPIRE2, TCF25, ENSG00000198211,
MC1R, TUBB3, AC092143.2, CENPBD1P, AFG3L1P, DBNDD1, DRC4, URAHP, PRDM7, DOC2B, LIAT1, LOC105371430, TLCD3A, GEMIN4, DBIL5P, NXN, ABR, YWHAE, CRK, MYO1C, INPP5K, PITPNA-AS1, PITPNA, SLC43A2, RILP,
PRPF8, AC130343.2, TLCD2, WDR81, MIR22HG, RPA1, SMYD4, RTN4RL1, DPH1, OVCA2, AC090617.10, MIR212, MIR132, ENSG00000279340, SMG6, SRR, SGSM2, MNT, METTL16, PAFAH1B1, CLUH, AC005696.1, CCDC92B, RAP1GAP2, CTNS,
SHPK, ENSG00000262304, EMC6, TAX1BP3, NCBP3, CAMKK1, ATP2A3, ANKFY1, UBE2G1, MYBBP1A, GGT6, SMTNL2, ALOX15, PELP1, PELP1-DT, ARRB2, MED11, AC091153.4, ZMYND15, CXCL16, PSMB6, PLD2, MINK1, RN7SL784P, CHRNE,
RNF167, SLC25A11, PFN1, SPAG7, AC004771.4, CAMTA2, AC004771.3, ENSG00000262678, KIF1C, INCA1, ZNF594, ZNF594-DT, RABEP1, NUP88, RPAIN, DHX33, ENSG00000262099, DERL2, MIS12, SMIM48, NLRP1, PIMREG, PITPNM3, TXNDC17, KIAA0753,
LOC122526780, MED31, C17orf100, SLC13A5, ENSG00000215067, RNASEK, BACC1, BCL6B, SLC16A13, ASGR1, DLG4, PHF23, GABARAP, ENSG00000279641, ELP5, CTDNEP1, CLDN7, SLC2A4, YBX2, EIF5A, GPS2, NEURL4, ENSG00000224647, ACAP1, KCTD11,
PLSCR3, NLGN2, TMEM256, ENSG00000262481, TMEM102, CHRNB1, ZBTB4, ENSG00000181222, TNFSF12, TNFSF12-TNFSF13, TNFSF13, AC016876.3, EIF4A1, ENSG00000264772, CD68, MPDU1, MPDU1-AS1, FXR2, SHBG, SAT2, ATP1B2, WRAP53, EFNB3, DNAH2, ENSG00000288748,
ENSG00000288929, NAA38, RNF227, CNTROB, TRAPPC1, ENSG00000279174, ENSG00000214999, HES7, PER1, VAMP2, ENSG00000263620, TMEM107, ENSG00000266824, BORCS6, AURKB, LINC00324, PFAS, RANGRF, SLC25A35, KRABD2, AC135178.4, RPL26, ENSG00000263809, ENSG00000288750, NDEL1,
PIK3R5, PIK3R5-DT, NTN1, USP43, AC118755.2, GAS7, SCO1, ADPRM, TMEM220, TMEM220-AS1, ENSG00000285220, AC015908.2, ENSG00000289964, ZNF18, ENSG00000289910, MAP2K4, RPL21P122, MYOCD, ELAC2, HS3ST3A1, COX10, COX10-DT, HS3ST3B1, PMP22, TEKT3,
ZNF286A, ENSG00000255104, TTC19, ZSWIM7, NCOR1, PIGL, CENPV, LRRC75A, ZNF624, AC098850.2, AC104024.3, MPRIP, AC104024.4, PLD6, FLCN, ENSG00000264187, AC055811.3, COPS3, NT5M, MED9, RASD1, PEMT, AC020558.1, SREBF1, DRC3,
TOM1L2, ENSG00000230273, GID4, ATPAF2, DRG2, MYO15A, ALKBH5, LLGL1, FLII, MIEF2, AC127537.1, SMCR8, TOP3A, SHMT1, EVPLL, LINC02076, FOXO3B, ZNF286B, TVP23B, PRPSAP2, SACK1G, AC007952.4, SNORD3D, EPN2, B9D1
